Relations of Homo sapiens ATL2 in curated interaction databases, through Pathway Commons

ATL2 interacts with ACRBP (IntAct/BioGRID) [PMID 26496610]; ADD1 (IntAct/BioGRID) [PMID 26496610]; APLNR (BioGRID) [PMID 33961781]; ARL6 (BioGRID) [PMID 10508919]; ARL6IP1 (BioGRID) [PMID 35271311]; ARL6IP5 (BioGRID) [PMID 33961781]; ATL3 (IntAct/BioGRID) [PMID 26496610, 35271311]; ATP2A1 (BioGRID) [PMID 34079125]; AVPR2 (BioGRID) [PMID 33961781]; BCAP31 (BioGRID) [PMID 34079125]; BCAR1 (BioGRID) [PMID 33001583]; BCL7B (IntAct/BioGRID) [PMID 26496610]; BIRC3 (BioGRID) [PMID 30948266]; C5AR2 (IntAct/BioGRID) [PMID 28514442, 33961781]; CACNG1 (BioGRID) [PMID 33961781]; CD79B (IntAct/BioGRID) [PMID 28514442]; CFTR (IntAct) [PMID 26618866, 36012204]; CHRM3 (IntAct/BioGRID) [PMID 28514442, 33961781]; CMKLR1 (BioGRID) [PMID 33961781]; CMTM5 (BioGRID) [PMID 33961781]; CNGA3 (IntAct/BioGRID) [PMID 28514442]; COPA (BioGRID) [PMID 35271311]; COPB2 (BioGRID) [PMID 35271311]; COPE (BioGRID) [PMID 33961781, 35271311]; COPG1 (IntAct/BioGRID) [PMID 28514442, 33961781, 35271311].
ATL2 interacts with COPG2 (BioGRID) [PMID 35271311]; COPZ1 (BioGRID) [PMID 35271311]; CSNK1G2 (IntAct/BioGRID) [PMID 26496610]; DENND1A (IntAct/BioGRID) [PMID 26496610]; DERL1 (BioGRID) [PMID 34079125]; DPEP1 (IntAct/BioGRID) [PMID 28514442]; ESYT1 (BioGRID) [PMID 35271311]; F2RL1 (BioGRID) [PMID 33961781]; FAM120A (IntAct/BioGRID) [PMID 26496610]; FPR1 (BioGRID) [PMID 33961781]; FPR2 (IntAct/BioGRID) [PMID 28514442]; GCGR (BioGRID) [PMID 33961781]; GPR17 (BioGRID) [PMID 33961781]; GPR182 (BioGRID) [PMID 33961781]; GPR45 (BioGRID) [PMID 33961781]; HCCS (IntAct/BioGRID) [PMID 27173435]; HCST (BioGRID) [PMID 33961781]; HSCB (IntAct/BioGRID) [PMID 28380382]; HSD17B11 (BioGRID) [PMID 34079125]; HSD3B7 (BioGRID) [PMID 34079125]; HSPA1A (BioGRID) [PMID 32687490]; HSPA1B (BioGRID) [PMID 32687490]; HSPA7 (BioGRID) [PMID 32687490]; HSPA8 (BioGRID) [PMID 32687490]; IDH1 (BioGRID) [PMID 35271311].
ATL2 interacts with IFITM3 (BioGRID) [PMID 33961781, 34709727]; IL1R2 (IntAct/BioGRID) [PMID 28514442]; KCNK3 (IntAct) [PMID 36012204]; KLHDC2 (IntAct/BioGRID) [PMID 26496610]; KRTCAP2 (BioGRID) [PMID 33961781]; LAMA1 (IntAct/BioGRID) [PMID 26496610]; LPAR6 (IntAct/BioGRID) [PMID 26186194, 28514442]; LSM11 (IntAct/BioGRID) [PMID 26496610]; MAS1 (IntAct/BioGRID) [PMID 28514442, 33961781]; MFSD4A (BioGRID) [PMID 33961781]; MTHFS (HPRD) [PMID 10508919]; MYC (BioGRID) [PMID 36424410]; NCAPD3 (IntAct) [PMID 29028794]; NELFA (IntAct/BioGRID) [PMID 26496610]; NNT (IntAct/BioGRID) [PMID 26496610]; NTRK1 (BioGRID) [PMID 25921289]; OGT (BioGRID) [PMID 32994395]; OPRL1 (BioGRID) [PMID 33961781]; P2RY10 (BioGRID) [PMID 33961781]; P2RY8 (IntAct/BioGRID) [PMID 26186194, 28514442, 33961781]; PLEKHA4 (BioGRID) [PMID 31091453]; PTCHD3 (BioGRID) [PMID 33961781]; REEP5 (BioGRID) [PMID 33961781, 34079125]; RGL1 (BioGRID) [PMID 33961781]; RHOA (BioGRID) [PMID 31871319].
ATL2 interacts with RNF4 (BioGRID) [PMID 29180619]; RPN2 (BioGRID) [PMID 34079125]; RPP38 (IntAct/BioGRID) [PMID 26496610]; RTN4 (BioGRID) [PMID 35271311]; SLC15A1 (IntAct/BioGRID) [PMID 28514442]; SLC22A6 (IntAct/BioGRID) [PMID 28514442, 33961781]; SLC2A12 (IntAct/BioGRID) [PMID 28514442, 33961781]; SLC6A5 (BioGRID) [PMID 33961781]; SLC7A13 (BioGRID) [PMID 33961781]; SMARCA4 (IntAct/BioGRID) [PMID 26496610]; SNRNP27 (IntAct/BioGRID) [PMID 26496610]; STK39 (IntAct/BioGRID) [PMID 26496610]; SUPT5H (BioGRID) [PMID 35271311]; SYVN1 (BioGRID) [PMID 32916628]; TACR3 (BioGRID) [PMID 33961781]; TCIRG1 (BioGRID) [PMID 33961781]; TM4SF5 (BioGRID) [PMID 33961781]; TRIM67 (BioGRID) [PMID 36215168]; VIRMA (BioGRID) [PMID 29507755]; YWHAB (BioGRID) [PMID 35271311]; YWHAZ (IntAct/BioGRID) [PMID 15161933, 35271311]; ZFYVE27 (IntAct) [PMID 23969831].
ATL2 is in a complex with REEP1 (CORUM) [PMID 20200447]; ZFYVE27 (CORUM) [PMID 23969831].